# glycyl-tRNA aminoacylation

Organism: Rattus norvegicus
Source: Gene Ontology annotations
Aspect: biological process
Evidence codes: IEA electronic annotation; ISO sequence orthology

The process of coupling glycine to glycyl-tRNA, catalyzed by glycyl-tRNA synthetase. The glycyll-tRNA synthetase is a class-II synthetase. The activated amino acid is transferred to the 3'-OH group of a glycine-accepting tRNA.

Genes annotated directly (1):
- Gars1 (glycyl-tRNA synthetase 1): acts upstream of or within, ISO | involved in, IEA

Identifier: GO:0006426
Parent terms: is a tRNA aminoacylation for protein translation
Child terms with annotated genes: mitochondrial glycyl-tRNA aminoacylation (1)
